RORB (Homo sapiens): relations recorded in MSigDB transcription factor motif sets

RORB has its expression controlled by CDC5L; CEBPG; FOXF2; FOXJ2; FOXO4; GATA1; GATA6; HNF1A; HSF1; IRF1; LEF1; LHX3; MAFG; MAZ; MECOM; PAX6; PITX2; POU1F1; PRRX2; SP1; SREBF1; STAT5A; TAL1; TCF3; VSX1.